Set: positive regulation of fibroblast growth factor receptor signaling pathway
Species: Homo sapiens
Database: Harmonizome dataset GO Biological Process Annotations 2025
Description: Any process that activates or increases the frequency, rate or extent of fibroblast growth factor receptor signaling pathway activity. (Gene Ontology, GO_0045743)
Link: http://amigo.geneontology.org/amigo/term/GO:0045743
Set type: biological process
Association: gene-biological process associations from curated gene annotations
Measurement: association by literature curation

Genes (7):
- DSTYK (dual serine/threonine and tyrosine protein kinase)
- FGFBP3 (fibroblast growth factor binding protein 3)
- ITGB1 (integrin subunit beta 1)
- NPTN (neuroplastin)
- NRXN1 (neurexin 1)
- PRKD2 (protein kinase D2)
- SMOC2 (SPARC related modular calcium binding 2)
